Cbx5 (chromobox 5)
Mus musculus, TransmiR v3, ChIP-seq

Level 1: binding at a predicted promoter (3):
mmu-mir-5620 mmu-mir-6236 mmu-mir-101c
